inositol monophosphate 1-phosphatase activity
Canis lupus familiaris, Gene Ontology annotations

Catalysis of the reaction: 1D-myo-inositol 1-phosphate + H2O = myo-inositol + phosphate.

Identifier: GO:0008934
Parent terms: is a inositol monophosphate phosphatase activity
Aspect: molecular function
Evidence codes: IBA biological aspect of ancestor; IEA electronic annotation

Genes annotated directly (2):
- IMPA1 (inositol monophosphatase 1): enables, IBA; IEA
- IMPA2 (inositol monophosphatase 2): enables, IEA
